Organism: Homo sapiens
Source: Harmonizome dataset NURSA Protein Complexes
Set type: protein complex
Association: protein-protein complex associations by identification of protein in complex recovered using IP-MS
Measurement: protein complex by immuno-precipitation followed by mass spectrometry

Genes (99):
- TAF1 (TATA-box binding protein associated factor 1)
- CEP131 (centrosomal protein 131)
- HSPA5 (heat shock protein family A (Hsp70) member 5)
- MED4 (mediator complex subunit 4)
- MARS1 (methionyl-tRNA synthetase 1)
- ADCY9 (adenylate cyclase 9)
- GATM (glycine amidinotransferase)
- TBPL2 (TATA-box binding protein like 2)
- TPR (translocated promoter region, nuclear basket protein)
- PCMT1 (protein-L-isoaspartate (D-aspartate) O-methyltransferase)
- RPL7A (ribosomal protein L7a)
- MED13 (mediator complex subunit 13)
- TAF2 (TATA-box binding protein associated factor 2)
- TAF7 (TATA-box binding protein associated factor 7)
- TAF9 (TATA-box binding protein associated factor 9)
- NUMA1 (nuclear mitotic apparatus protein 1)
- RBMX (RNA binding motif protein X-linked)
- MED24 (mediator complex subunit 24)
- MKI67 (marker of proliferation Ki-67)
- PRPF19 (pre-mRNA processing factor 19)
- TAF1L (TATA-box binding protein associated factor 1 like)
- ACTL6A (actin like 6A)
- TOP2B (DNA topoisomerase II beta)
- H1-2 (H1.2 linker histone, cluster member)
- TFG (trafficking from ER to golgi regulator)
- DRD3 (dopamine receptor D3)
- UNC13A (unc-13 homolog A)
- EEF1A2 (eukaryotic translation elongation factor 1 alpha 2)
- TAF10 (TATA-box binding protein associated factor 10)
- RPL7 (ribosomal protein L7)
- HSPA1B (heat shock protein family A (Hsp70) member 1B)
- EBNA1BP2 (EBNA1 binding protein 2)
- NUCLEOLIN (nucleolin multifunctional protein)
- UQCRFS1P1 (ubiquinol-cytochrome c reductase, Rieske iron-sulfur polypeptide 1 pseudogene 1)
- HSPB1 (heat shock protein family B (small) member 1)
- RPLP0 (ribosomal protein lateral stalk subunit P0)
- H1-6 (H1.6 linker histone, cluster member)
- MED23 (mediator complex subunit 23)
- RUVBL2 (RuvB like AAA ATPase 2)
- HNRNPU (heterogeneous nuclear ribonucleoprotein U)
- RPS4X (ribosomal protein S4 X-linked)
- CDC5L (cell division cycle 5 like)
- ACTG2 (actin gamma 2, smooth muscle)
- HSPA6 (heat shock protein family A (Hsp70) member 6)
- TUBA1C (tubulin alpha 1c)
- MED30 (mediator complex subunit 30)
- TAF8 (TATA-box binding protein associated factor 8)
- KLC3 (kinesin light chain 3)
- TOP2A (DNA topoisomerase II alpha)
- MED16 (mediator complex subunit 16)
- MED17 (mediator complex subunit 17)
- RBBP7 (RB binding protein 7, chromatin remodeling factor)
- FLNA (filamin A)
- NMNAT1 (nicotinamide nucleotide adenylyltransferase 1)
- H1-10 (H1.10 linker histone)
- TUBB4B (tubulin beta 4B class IVb)
- TAF4 (TATA-box binding protein associated factor 4)
- HSPA2 (heat shock protein family A (Hsp70) member 2)
- MED29 (mediator complex subunit 29)
- TAF9B (TATA-box binding protein associated factor 9b)
- EXOSC4 (exosome component 4)
- KPNA2 (karyopherin subunit alpha 2)
- HSPA8 (heat shock protein family A (Hsp70) member 8)
- EEF1A1 (eukaryotic translation elongation factor 1 alpha 1)
- RPS3 (ribosomal protein S3)
- EXOSC2 (exosome component 2)
- EXOSC10 (exosome component 10)
- EEF1G (eukaryotic translation elongation factor 1 gamma)
- RPL13 (ribosomal protein L13)
- DCD (dermcidin)
- TAF11 (TATA-box binding protein associated factor 11)
- TAF12 (TATA-box binding protein associated factor 12)
- MED14 (mediator complex subunit 14)
- RPL19 (ribosomal protein L19)
- TUBB (tubulin beta class I)
- TAF6 (TATA-box binding protein associated factor 6)
- RFC3 (replication factor C subunit 3)
- PCMTD1 (protein-L-isoaspartate (D-aspartate) O-methyltransferase domain containing 1)
- TUBA3E (tubulin alpha 3e)
- EPRS1 (glutamyl-prolyl-tRNA synthetase 1)
- TUBB2A (tubulin beta 2A class IIa)
- EXOSC6 (exosome component 6)
- SMARCB1 (SWI/SNF related BAF chromatin remodeling complex subunit B1)
- NPM1 (nucleophosmin 1)
- MED20 (mediator complex subunit 20)
- RPA1 (replication protein A1)
- RUVBL1 (RuvB like AAA ATPase 1)
- ZNF3 (zinc finger protein 3)
- RPL11 (ribosomal protein L11)
- TAF5 (TATA-box binding protein associated factor 5)
- XRCC6 (X-ray repair cross complementing 6)
- TARDBP (TAR DNA binding protein)
- RPS8 (ribosomal protein S8)
- MED12 (mediator complex subunit 12)
- SRRM2 (serine/arginine repetitive matrix 2)
- PCBP1 (poly(rC) binding protein 1)
- RPS2 (ribosomal protein S2)
- TAF4B (TATA-box binding protein associated factor 4b)
- USP34 (ubiquitin specific peptidase 34)

Set: BL5259 (TAF6)
